Organism: Aspergillus nidulans FGSC A4
Source: Gene Ontology annotations
Aspect: molecular function
Evidence codes: IEA electronic annotation

Genes annotated directly (2):
- ANIA_08864: enables, IEA
- ANIA_10982: enables, IEA

Further genes annotated to more specific terms (15):
ANIA_00318 ANIA_01628 ANIA_02827 ANIA_03117 ANIA_04859 ANIA_05088 ANIA_05743 ANIA_06642 ANIA_07603 ANIA_08219 ctpA pmcA pmcB pmcC pmr1

GO term: P-type ion transporter activity
Enables the transfer of a solute or solutes from one side of a membrane to the other according to the reaction: ATP + H2O = ADP + phosphate, to directly drive the transport of ions across a membrane. The reaction is characterized by the transient formation of a high-energy aspartyl-phosphoryl-enzyme intermediate.
Identifier: GO:0015662
Synonyms: ATPase activity, coupled to transmembrane movement of ions, phosphorylative mechanism; P-type ATPase activity
Parent terms: is a P-type transmembrane transporter activity
Child terms with annotated genes: P-type calcium transporter activity (7); P-type proton-exporting transporter activity (4); P-type sodium transporter activity (3); P-type potassium transmembrane transporter activity (3); P-type monovalent copper transporter activity (2)
